Organism: Homo sapiens
Source: Enrichr library ChEA 2022
Set type: target genes near binding peaks of a transcription factor in ChIP experiments
Resource: https://maayanlab.cloud/chea3/

Genes (1629):
AAGAB, AAK1, ABCA12, ABCA4, ABCB9, ABCC11, ABCC2, ABCC3, ABCF1, ABHD11, ABHD4, ABLIM3, ABRA, ABT1, ACAD11, ACAD9, ACBD6, ACER2, ACIN1, ACOT2, ACP2, ACP6, ACSL3, ACSM1, ACSS3,
ACTR1A, ACTR1B, ACVR2A, ACVR2B, ADAM12, ADAMTS16, ADAMTS17, ADAMTSL4, ADAR, ADCY5, ADCY9, ADIPOR2, ADO, ADORA3, ADRA1B, AFAP1, AGBL5, AGFG1, AGFG2, AGR3, AHNAK, AHSA1, AIF1L, AIP, AJAP1,
AKAP1, AKAP13, AKAP5, AKIRIN2, AKT1S1, ALAS1, ALDH1A3, ALDH2, ALDH3A2, ALDOA, ALKBH1, AMFR, AMHR2, AMIGO2, AMMECR1L, AMN1, AMOTL1, ANKRD1, ANKRD2, ANKRD35, ANKS6, ANP32A, ANP32E, ANXA2, ANXA3,
ANXA6, ANXA9, AP2S1, AP3D1, AP3M1, AP3S2, APEX1, APLN, AQP3, ARF3, ARFGAP2, ARHGAP15, ARHGAP32, ARHGAP40, ARHGEF11, ARHGEF37, ARHGEF6, ARID1A, ARID3B, ARID5A, ARL15, ARL4A, ARL8A, ARMC9, ARMCX4,
ARNT, ARRB1, ARV1, ASB4, ASPA, ASPM, ASPRV1, ATF1, ATG16L1, ATG16L2, ATG4C, ATG9B, ATL1, ATOX1, ATP1B1, ATP2A3, ATP2C2, ATP6AP1, ATP6V0A1, ATP6V0A2, ATP6V0E1, ATP6V1G2, ATP8A1, ATP8B1, ATRIP,
ATXN3L, ATXN7L1, AVIL, AVPR1B, AZI2, AZIN1, B3GALNT1, B3GALNT2, B3GNT6, B3GNT8, B4GALNT3, B4GALT1, BAALC, BACE1, BAG3, BAHCC1, BARX2, BATF, BBS1, BBS4, BCAP29, BCAS1, BCKDHA, BCL10, BCL7C,
BCL9L, BCOR, BCR, BDKRB2, BEND3, BFSP1, BHLHE40, BIN2, BIRC5, BLCAP, BLNK, BMP4, BMP5, BMP7, BMP8B, BNC1, BRD3, BRI3, BRI3BP, BRWD1, BSG, BST2, BTBD1, BTF3, BTG1,
BTG2, BTN3A3, BTRC, C1QTNF6, C1QTNF9, C9, CA12, CA14, CA5A, CACNG1, CACYBP, CADM1, CADPS2, CALCOCO2, CALCR, CALM1, CALM2, CALML5, CALR3, CAMK1G, CAMK2G, CAMK4, CAP2, CAPN1, CAPN13,
CAPN14, CAPN2, CAPN5, CAPNS1, CAPS2, CASD1, CASP14, CASQ2, CATSPER3, CATSPERB, CBLL1, CBR4, CCDC43, CCDC47, CCDC82, CCDC86, CCDC88C, CCNA2, CCND3, CCR5, CCT5, CD109, CD164, CD276, CD2AP,
CD2BP2, CD36, CD4, CD55, CD58, CD59, CD9, CDC42BPA, CDC42EP4, CDC42SE1, CDC50A, CDH1, CDHR1, CDIPT, CDK18, CDK5RAP2, CDKL1, CDKN1A, CDR2, CEBPA, CEBPB, CELA2A, CELF1, CELSR2, CENPA,
CENPL, CEP290, CEP97, CETN3, CFB, CFI, CFLAR, CGGBP1, CGN, CHD1L, CHD3, CHGA, CHML, CHMP4B, CHN1, CHPF2, CHPT1, CHRD, CHST12, CHST6, CHSY1, CIB2, CIB3, CIDEC, CIMAP1C,
CITED2, CITED4, CKAP2L, CKB, CKS1B, CKS2, CLCF1, CLDN22, CLDN4, CLDN5, CLIP4, CLK4, CLN3, CLPTM1, CLU, CLYBL, CMYA5, CNBD1, CNIH4, CNKSR1, CNNM3, CNNM4, CNR2, COBL, COBLL1,
COG1, COG3, COG6, COL12A1, COL9A3, COLEC12, COMMD1, COMTD1, COQ5, COX5A, COX6C, COX7A2L, CPA3, CPA6, CPEB4, CPLX3, CPNE7, CPOX, CPSF4L, CRABP1, CRADD, CRAT, CREB3L1, CREBZF, CRIM1,
CRIP1, CRISP1, CRKL, CRYBA1, CRYBA2, CRYGA, CRYGC, CRYGS, CSDE1, CSF1R, CSF3, CSF3R, CSMD3, CSPP1, CSRNP2, CSRP1, CST6, CTAGE1, CTBP2, CTDSPL, CTNNAL1, CTNNBL1, CTSK, CTXN1, CUEDC1,
CUL4B, CXADR, CXCL9, CXCR1, CXCR5, CXXC5, CYB5R1, CYP19A1, CYP1A1, CYP26A1, CYP2C18, CYP3A43, CYP4F11, CYP4F8, CYTH3, CYTIP, DAAM1, DAP3, DAPK1, DBF4B, DBN1, DBR1, DBT, DBX1, DCAF15,
DCAF7, DCLK2, DCLRE1B, DCP1A, DCP2, DCTN6, DCUN1D3, DDI2, DDIT4, DDR1, DECR1, DEDD, DEGS1, DEGS2, DEK, DENR, DERA, DGAT2, DHCR24, DHRS1, DHRS7, DHX30, DIO2, DIS3L2, DKK1,
DLC1, DLG4, DLX1, DLX4, DMBT1, DMXL1, DNAI1, DNAJA1, DNASE1, DNM1L, DNMBP, DOCK11, DOK4, DPEP2, DPF2, DPP9, DPT, DRC10, DRC11, DRC4, DSTN, DSTYK, DUSP2, DUSP5, DUT,
DYNC2H1, E2F8, EAF1, EBP, ECH1, EDARADD, EDN1, EDN2, EEF1A1, EEF1A2, EEIG2, EFHB, EFHD2, EFNA1, EFNA3, EFNB2, EFR3B, EGLN1, EHD4, EID1, EIF2AK1, EIF2AK3, EIF2B2, EIF2B5, EIF2S2,
EIF3E, EIF4B, EIF4E, ELAC1, ELF1, ELF3, ELMO3, ELOVL2, ELOVL4, ELOVL5, ELP2, ENAH, ENPP2, ENTPD7, EPB41L2, EPHB6, EPM2A, EPPK1, EPYC, ESR1, ESYT1, ESYT3, ETFDH, ETNK2, ETV3,
EVI2A, EVL, EVPL, EXOC6B, EXOG, EXPH5, EYA1, EYA3, F2RL1, F7, FAM110A, FAM120AOS, FAM131A, FAM131C, FAM168A, FAM184B, FAM193B, FAM20B, FAM3B, FAM3C, FAM43A, FAM53C, FANCA, FANCI, FARP2,
FASN, FBXL18, FBXL4, FBXO11, FBXO43, FBXW11, FDFT1, FGD5, FIGNL2, FIS1, FKBP2, FKBP4, FLOT1, FMN1, FMN2, FNTB, FOS, FOXC1, FOXJ3, FOXK2, FOXN2, FOXN4, FREM2, FRS2, FRYL,
FSCN1, FSIP1, FST, FTH1, FURIN, FXR2, FXYD2, FZD2, GABPB2, GABRP, GABRR1, GADD45A, GALK1, GALNT12, GALNT3, GALNT6, GBP2, GCH1, GDE1, GDF15, GDF6, GEM, GEMIN4, GEN1, GFRA1,
GGA2, GHR, GIN1, GJA3, GLG1, GLI3, GLIPR1L1, GLRX2, GLTP, GMEB1, GMFB, GMNN, GMPPA, GNA13, GNAT2, GNAT3, GNB1L, GNG3, GNPNAT1, GOLM1, GPATCH1, GPD1L, GPD2, GPR39, GPR45,
GPR65, GPR78, GPR87, GPRIN2, GPSM2, GPT2, GPX2, GRAMD1A, GRAMD1C, GRB14, GREB1, GRHL1, GRHL2, GRID1, GRIK3, GRINA, GRK5, GRK6, GRWD1, GSK3B, GSTCD, GSTP1, GTF2IRD1, GTF3A, GTPBP4,
GUCA2A, GUSB, HAAO, HACL2, HAO2, HAPLN1, HAPLN2, HAT1, HAUS6, HBA1, HBEGF, HBS1L, HCN4, HDAC11, HDDC2, HDGFL1, HDLBP, HECW2, HELLS, HES1, HES4, HES5, HEXIM1, HIF1A, HINT1,
HIVEP1, HIVEP2, HK1, HLTF, HMCN1, HMGB2, HMGCR, HMGCS2, HNRNPA2B1, HNRNPF, HNRNPH1, HOMER1, HOMEZ, HOXA1, HOXB1, HOXB5, HPD, HPDL, HS3ST5, HS6ST2, HSD17B13, HSD17B4, HSF1, HSF2BP, HSPA4,
HSPA5, HTR5A, HUWE1, HYOU1, ICOSLG, ID3, IDE, IDH2, IER3, IER5, IFIT1, IFIT5, IFNGR1, IFT122, IFT25, IFT81, IGDCC3, IGF1R, IGFBP3, IGFBP4, IGFBP7, IGFL4, IGHMBP2, IGSF3, IGSF9,
IKZF2, IL10, IL12A, IL17RE, IL19, IL1R1, IL1RN, IL20, IL22RA2, IL23R, IL24, IL26, IL3, IL34, IL38, IL9, ILF2, IMP3, IMP4, INHBB, INO80, INSIG1, INSIG2, INSL6, INTS1,
INTS4, INTS6, IPMK, IQGAP2, IQSEC2, IRF1, IRF2BP2, IRF9, IRS1, IRX2, IRX5, ISOC2, ITGA2, ITGA8, ITGAV, ITGB1, ITGB2, ITGB6, ITLN2, ITM2C, ITPRIPL1, ITSN2, IVNS1ABP, IWS1, JAG1,
JARID2, JPH2, JUP, KAT2B, KCNC3, KCNC4, KCNG3, KCNJ13, KCNJ15, KCNJ8, KCNK1, KCNK2, KCNK9, KCNN4, KCTD14, KCTD15, KCTD3, KDELR2, KDM2A, KDM3A, KDM5B, KEAP1, KGD4, KHNYN, KIAA1217,
KIF13A, KIF3B, KISS1, KL, KLC1, KLC2, KLF6, KLF7, KLF9, KLHDC4, KLHDC8A, KLHL2, KLHL23, KLHL28, KLK13, KLK3, KMO, KPNA2, KPNA7, KRABD2, KRT13, KRT18, KRT19, KRT24, KRT3,
KRT32, KRT37, KRT71, KRT73, KRT8, KRT80, KRTAP3-2, KTN1, KYNU, LAG3, LAMB1, LAMB2, LAMP1, LAMP2, LAPTM4B, LARP1, LARP4, LBH, LCOR, LDHAL6B, LDOC1, LEMD3, LENG1, LEO1, LFNG,
LHCGR, LIN54, LIPH, LIPT2, LMAN1L, LMBR1, LMCD1, LMOD2, LMOD3, LMTK2, LOC728392, LOC728743, LPAR1, LPIN1, LPIN3, LPP, LRBA, LRIG2, LRRC1, LRRFIP1, LRRFIP2, LRRTM2, LRTOMT, LSM11, LSM14A,
LSM5, LTA4H, LTBP1, MACC1, MACROD1, MAGI1, MAGI3, MAL, MAML1, MAML3, MAN2A1, MANBA, MANEA, MAP3K1, MAP3K12, MAP4, MAPK1, MAPK14, MAPK9, MARK4, MARVELD3, MAT1A, MBNL1, MBOAT2, MBTPS1,
MCEE, MCM3, MDH1, MDH2, MDM4, MED12L, MED13L, MED23, MESP1, MESP2, METAP2, METTL13, MFAP4, MFN2, MFSD2A, MGLL, MGP, MGST1, MIF4GD, MIOS, MIXL1, MLPH, MND1, MOCS1, MON2,
MPP7, MR1, MRFAP1, MRPL30, MRPL46, MRPL48, MRPL49, MS4A7, MSI2, MSMB, MSX2, MT2A, MTA1, MTA3, MTDH, MTF1, MTFR1, MTMR1, MTMR11, MTMR4, MUC20, MYBPH, MYCBPAP, MYO1B, MYO1E,
MYO6, MYOF, MYOG, N4BP1, N4BP2L2, N4BP3, NAALADL2, NAB2, NADK, NAGK, NAIF1, NAPEPLD, NBEAL2, NBL1, NBN, NCAPH, NDFIP1, NDRG1, NDUFAF4, NDUFS3, NEDD9, NEUROG3, NFATC2IP, NFE2L1, NFE2L2,
NFIB, NFIL3, NHERF1, NHSL1, NIPAL2, NIPSNAP1, NKAIN1, NKG7, NME1-NME2, NMI, NMUR2, NPC2, NPLOC4, NPNT, NPTN, NPTX2, NPW, NPY1R, NQO1, NR2F2, NRK, NRP1, NSUN6, NTN1, NTSR1,
NUAK2, NUCB2, NUCKS1, NUDT3, NUDT9, NVL, NYNRIN, OAS3, OBP2A, OBSL1, ODAM, OLFML2A, OR13J1, OR4D1, OR4D2, OR4K5, OR8S1, ORAI3, OSBPL2, OSBPL8, OSCAR, OSR1, OTUD1, OXCT2, P2RX2,
PABPC1, PABPC4L, PAK4, PANK1, PAQR5, PARD3B, PCBP2, PCDHA13, PCDHGA1, PCK2, PCMT1, PDCL3, PDE3B, PDE4DIP, PDF, PDS5A, PDZD2, PDZK1, PEF1, PERP, PEX13, PEX3, PEX7, PFDN1, PGC,
PGS1, PHACTR1, PHACTR4, PHF12, PHF13, PHLPP2, PHOSPHO1, PHTF2, PI4KB, PIAS1, PID1, PIGY, PIK3C2B, PIK3CA, PIK3R1, PIKFYVE, PIM1, PIP, PIP5K1A, PIPOX, PKD1, PKD2L2, PKP1, PKP2, PLA2G2A,
PLA2G4D, PLA2G4F, PLA2G6, PLAC8, PLCB1, PLCD1, PLCD3, PLCXD3, PLD1, PLEC, PLEKHA6, PLEKHB2, PLEKHF1, PLEKHG7, PLEKHH2, PLIN1, PLLP, PLOD2, PNKD, PNLIPRP1, PNOC, PNPLA1, PODXL, PODXL2, POFUT1,
POLA2, POLD4, POLR1B, POLR1C, POLR3B, POLR3C, POU5F1, PPA1, PPARD, PPEF1, PPIC, PPM1A, PPM1H, PPP1R14C, PPP1R14D, PPP1R15A, PPP1R15B, PPP1R2, PPP1R3C, PPP1R3F, PPP2CA, PPP2R3C, PPP2R5E, PPP3CC, PPT1,
PRAME, PRCC, PRDM4, PRDM7, PRDX6, PRELP, PREPL, PRH1, PRKAB2, PRKAG2, PRKAG3, PRKCI, PRKG2, PRKRIP1, PRLHR, PRMT5, PROCA1, PROX1, PRPF38B, PRPS1, PRPSAP2, PRR14, PRR15L, PRRC1, PRRT3,
PRSS16, PRSS23, PRSS41, PRTFDC1, PRTG, PSAP, PSCA, PSMA4, PSMB2, PSMB4, PSMB5, PSMC4, PSMC6, PSMD12, PSMG4, PTER, PTGES, PTGR1, PTGR2, PTGS1, PTGS2, PTMS, PTP4A2, PTPN21, PTPN4,
PTPN7, PTTG1IP, PXMP4, QSOX1, RAB15, RAB20, RAB21, RAB31, RAB3IP, RAB9B, RABEP1, RAD23B, RAD51C, RADIL, RAET1L, RAI1, RANBP2, RANBP9, RANGAP1, RAP2B, RAPGEF3, RAPGEF5, RARRES2, RASAL3, RASEF,
RASGEF1C, RASSF1, RASSF3, RBM15, RBM27, RBM45, RBM8A, RBP1, RCAN3, RCSD1, RDX, REEP3, REEP5, REN, RERG, REV1, RFC2, RFESD, RGPD8, RGS1, RGS16, RGS2, RGS22, RGS3, RHBDD1,
RHBDD2, RHBG, RHOD, RHOU, RHPN2, RIPK2, RMI1, RNASE4, RNASE7, RNF10, RNF103, RNF213, RNF43, RNF7, ROBO1, ROPN1B, RORC, RPH3AL, RPN2, RPRD2, RPS19, RPS27, RPS6KB1, RPTN, RPTOR,
RRM2, RSAD2, RSBN1, RSL1D1, RSU1, RTF1, RUVBL1, S100A10, S100A11, S100A12, S100A16, S100P, SAA2, SACK1A, SACK1B, SAMD8, SASH1, SASH3, SCAPER, SCCPDH, SCFD1, SCPEP1, SCRN2, SCTR, SCUBE3,
SDC4, SDCBP, SDF2L1, SDR42E1, SDR9C7, SEC11A, SEC16A, SEC22B, SEC31B, SEL1L, SEMA3B, SEMA3F, SEMA4C, SEMA5B, SEMA6A, SENP5, SEPSECS, SERPINA11, SERPINB9, SESTD1, SETD3, SFMBT1, SFMBT2, SFRP2, SFXN3,
SGCA, SGK1, SGK3, SGMS2, SH2D4A, SH3BP2, SH3BP5, SH3GLB2, SH3RF2, SH3YL1, SHC3, SHISA5, SHISA9, SHPRH, SIDT1, SIK3, SIL1, SIN3B, SIVA1, SLBP, SLC10A3, SLC11A2, SLC16A5, SLC16A6, SLC17A9,
SLC19A2, SLC1A5, SLC22A15, SLC22A5, SLC25A13, SLC25A24, SLC25A29, SLC25A3, SLC25A30, SLC26A9, SLC28A1, SLC28A2, SLC2A13, SLC2A14, SLC2A3, SLC35A2, SLC35A3, SLC35B3, SLC35D1, SLC35E1, SLC37A3, SLC38A2, SLC39A10, SLC39A9, SLC44A1,
SLC44A2, SLC45A4, SLC48A1, SLC4A11, SLC5A11, SLC7A1, SLC7A2, SLC7A4, SLC7A5, SLC7A6, SLC7A8, SLC9A3, SLCO2A1, SMAD7, SMARCD2, SMG5, SMG7, SMOC1, SMPD4, SMPDL3A, SNAI2, SNED1, SNX13, SNX21, SNX24,
SOAT1, SOCS2, SORBS2, SOX2, SOX7, SOX9, SP100, SPAG1, SPAG16, SPAM1, SPARC, SPATA17, SPATA9, SPATS2L, SPCS3, SPG7, SPINK1, SPINK4, SPIRE2, SPMIP8, SPRED2, SPRR3, SPRY4, SPSB1, SPTAN1,
SPTBN1, SRGAP3, SRI, SRP54, SRP72, SRPK1, SSH1, ST3GAL2, ST6GALNAC1, ST6GALNAC4, ST8SIA6, STARD4, STC1, STEAP3, STK32C, STK40, STON1, STON2, STX1A, SULF2, SULT2A1, SULT2B1, SVEP1, SYDE2, SYF2,
SYNE2, SYNPR, SYPL1, SYT12, TACO1, TACSTD2, TAF11, TAL2, TAOK3, TARS2, TAS2R13, TBC1D10A, TBC1D12, TBC1D22B, TBC1D8, TBCA, TBKBP1, TBL1X, TBL1XR1, TBR1, TCF23, TCHHL1, TCP11L1, TDG, TDRD12,
TES, TEX2, TF, TFAP2C, TFB2M, TFF3, TGFB2, TGFBR3, THAP3, THEM4, THOC7, THSD4, THUMPD2, TINAGL1, TJP1, TJP2, TLE1, TLE3, TLK1, TLR5, TLR6, TLX3, TM4SF19, TM4SF4, TM7SF2,
TMBIM1, TMC1, TMCO4, TMED3, TMED4, TMEM106B, TMEM106C, TMEM107, TMEM120A, TMEM154, TMEM161A, TMEM164, TMEM171, TMEM177, TMEM186, TMEM205, TMEM212, TMEM220, TMEM229A, TMEM229B, TMEM31, TMEM64, TMEM86A, TMPRSS13, TMPRSS3,
TMTC2, TNFRSF8, TNK2, TNNT2, TNRC18, TNS1, TOM1L2, TOMM40L, TOMM6, TOR1AIP1, TOR2A, TP53INP1, TP53INP2, TP53TG5, TPD52, TPM3, TPM4, TPRA1, TPRG1, TRA2B, TRAF4, TRERF1, TRHDE, TRIB1, TRIL,
TRIM25, TRIM32, TRIM33, TRIM37, TRIM45, TRIM55, TRIM62, TRIM7, TRIM8, TRIP13, TRPC3, TRPV2, TSKU, TSLIG1, TSLIG3C, TSPAN15, TSPAN3, TSPAN5, TSPYL4, TSPYL5, TTC13, TTC19, TTC23L, TTC31, TTC39A,
TTC4, TTC8, TTC9, TUBA1C, TUBB, TUBB1, TUFT1, TXNDC5, TXNIP, TYW2, UBE2H, UBE2J1, UBE2T, UBE2V1, UBP1, UBR5, UGCG, UGT1A6, UIMC1, UNK, UPF2, UPRT, USP25, USP3, USP44,
USP7, UTP3, UVRAG, VAMP4, VAMP5, VAMP8, VCF1, VDAC2, VEGFC, VEPH1, VEZF1, VIT, VPS36, VPS37A, VPS37C, VPS54, VPS72, VSIG10, VSTM2L, VSX1, VTCN1, VWA3A, WAC, WDR1, WDR53,
WDR74, WDR93, WDSUB1, WIPI1, WIZ, WNT10B, WNT6, WNT7A, WWOX, WWP1, XAF1, XIAP, XPO1, XTBD1, XYLT1, YEATS2, YLPM1, YPEL2, YPEL5, YWHAQ, ZBED2, ZBED6, ZBTB25, ZBTB43, ZBTB6,
ZBTB7B, ZC3H12D, ZC3H13, ZC3H14, ZC3H15, ZC3H8, ZDHHC16, ZDHHC22, ZDHHC7, ZFX, ZHX2, ZHX3, ZMAT4, ZMYND11, ZMYND8, ZNF141, ZNF22, ZNF281, ZNF292, ZNF341, ZNF367, ZNF385A, ZNF398, ZNF419, ZNF44,
ZNF444, ZNF507, ZNF512B, ZNF552, ZNF566, ZNF608, ZNF655, ZNF662, ZNF669, ZNF670, ZNF688, ZNF689, ZNF703, ZNF707, ZNF710, ZNF736, ZNF737, ZNF740, ZNF750, ZNF76, ZNF764, ZNF782, ZNF785, ZNF792, ZNF804B,
ZNF853, ZNRF1, ZXDB, ZXDC

Gene list: GATA3 24758297 ChIP-Seq MCF-7 Human
Study: PMID:24758297
